# SRIF-14

Organism: Homo sapiens
Source: DGIdb

Targets (5):
- SSTR1 (somatostatin receptor 1): agonist; GuideToPharmacology
- SSTR2 (somatostatin receptor 2): agonist; GuideToPharmacology
- SSTR4 (somatostatin receptor 4): agonist; GuideToPharmacology
- SSTR5 (somatostatin receptor 5): agonist; GuideToPharmacology
- SSTR3 (somatostatin receptor 3): agonist; GuideToPharmacology
